Organism: Mus musculus
Source: CellMarker 2.0
Tissue: Embryoid body
Condition: normal

Marker genes (3):
- Mcam (melanoma cell adhesion molecule): reported as CD146; experiment (PMID 28716123)
- PDGFR-beta: experiment (PMID 28716123)
- Ptprc (protein tyrosine phosphatase receptor type C): experiment (PMID 28716123)

Cell type: Mesenchymal stem cell, Embryoid body
Cell Ontology: CL:0000134
Papers: Differentiating mouse embryonic stem cells express markers of human endometrium. Reproductive biology and endocrinology : RB&E 2017 (PMID 28716123)
